# GOCC_SOLID_PHASE_OF_BASEMENT_MEMBRANE

Organism: Homo sapiens
Source: MSigDB 2026.2.Hs, GO cellular component

solid phase of basement membrane

Members (103):
AEBP1, BMPER, CILP, CILP2, COCH, COL15A1, COL18A1, COL19A1, COL28A1, COL4A1, COL4A2, COL4A3, COL4A4, COL4A5, COL4A6, COLQ, CRELD1, CRIM1, ECM1, EDIL3, EFEMP1, EFEMP2, EGFLAM, FBLN1, FBLN2,
FBLN5, FBLN7, FBN1, FBN2, FBN3, FGL2, FN1, FRAS1, GAS6, HMCN1, HMCN2, IGFBP1, IGFBP2, IGFBP3, IGFBP4, IGFBP5, IGFBP6, IGFBP7, IGFBPL1, LAMA1, LAMA2, LAMA3, LAMA4, LAMA5, LAMB1,
LAMB2, LAMB3, LAMB4, LAMC1, LAMC2, LAMC3, LGI1, LGI2, LGI3, LGI4, LTBP1, LTBP2, LTBP3, LTBP4, MATN2, MATN3, MATN4, MMRN1, MMRN2, NELL1, NID1, NID2, NPNT, NTN1, NTN3,
NTN4, NTN5, NTNG1, NTNG2, OIT3, PAPLN, PCOLCE, PCOLCE2, POSTN, PXDN, PXDNL, RSPO1, RSPO2, RSPO3, RSPO4, SLIT2, SLIT3, SMOC1, SMOC2, SPARC, TGFBI, THSD4, TINAG, TNC, USH2A,
VTN, VWA1, VWA2

Exact source: GO:0140139
